Organism: Homo sapiens
Source: Gene Ontology annotations
Aspect: biological process
Evidence codes: IBA biological aspect of ancestor; IDA direct assay; IEA electronic annotation; IMP mutant phenotype; NAS non-traceable author statement; TAS traceable author statement

Genes annotated directly (6):
- GPAA1: involved in, TAS PMID:11483512; IDA PMID:12802054; NAS PMID:12802054; IMP PMID:14660601; 8 more
- PIGT: involved in, TAS PMID:11483512; IDA PMID:12802054; NAS PMID:12802054; IDA PMID:28327575; 8 more
- PIGS: involved in, TAS PMID:11483512; IDA PMID:12802054; NAS PMID:12802054; IDA PMID:34576938; 5 more
- PIGU: involved in, TAS PMID:11483512; IDA PMID:12802054; IMP PMID:12802054; NAS PMID:12802054; 7 more
- PGAP1: involved in, TAS
- PIGK: involved in, IDA PMID:10793132; TAS PMID:11483512; IDA PMID:12802054; NAS PMID:12802054; 8 more

Complexes and other annotated entities (1):
- GPI-anchor transamidase complex: involved in, NAS PMID:12802054

GO term: attachment of GPI anchor to protein
A transamidation reaction that results in the cleavage of the polypeptide chain and the concomitant transfer of the GPI anchor to the newly formed carboxy-terminal amino acid of the anchored protein. The cleaved C-terminal contains the C-terminal GPI signal sequence of the newly synthesized polypeptide chain.
Identifier: GO:0016255
Parent terms: is a protein maturation; part of GPI anchored protein biosynthesis
